# smoothened binding

Organism: Xenopus tropicalis
Source: Gene Ontology annotations
Aspect: molecular function
Evidence codes: IBA biological aspect of ancestor

Binding to a smoothened (smo) protein, which interacts with patched to transmit hedgehog signals.

Genes annotated directly (3):
- bbs1 (Bardet-Biedl syndrome 1): enables, IBA
- ptch1 (patched 1): enables, IBA
- ptch2 (patched 2): enables, IBA

Identifier: GO:0005119
Synonyms: smo binding
Parent terms: is a G protein-coupled receptor binding
